sarcoma
Homo sapiens, Alliance of Genome Resources disease annotations

A cell type cancer that has material basis in abnormally proliferating cells derives from embryonic mesoderm.

Identifier: DOID:1115
Synonyms: connective and soft tissue neoplasm; sarcomas; tumor of soft tissue and skeleton
Parent terms: is a cell type cancer; is a Connective and Soft Tissue Neoplasms
Child terms with annotated genes: angiosarcoma (7); bone sarcoma (41); malignant fibrous histiocytoma (2); leiomyosarcoma (7); central nervous system sarcoma (1); breast sarcoma (3); germ cell and embryonal cancer (39); fibrosarcoma (6); Ewing sarcoma (3); liposarcoma (4); muscle cancer (16); carcinosarcoma (2); alveolar soft part sarcoma (1); uterine corpus sarcoma (1); endometrial stromal tumor (1); synovial sarcoma (3); epithelioid sarcoma (1); Kaposi's sarcoma (6); myeloid sarcoma (3); undifferentiated sarcoma (2)
Evidence codes: IAGP association of genotype and phenotype; IDA direct assay; IEA electronic annotation; IEP expression pattern; IMP mutant phenotype

Associated genes (32):
- ADSS1 (adenylosuccinate synthase 1): marker via orthology, IEA based on Adss1 (Rno)
- ADSS2 (adenylosuccinate synthase 2): marker via orthology, IEA based on Adss2 (Rno)
- AGPS (alkylglycerone phosphate synthase): implicated via orthology, IEA based on Agps (Rno)
- ATRX (ATRX chromatin remodeler): marker, IEP PMID:26428317
- CCL2 (C-C motif chemokine ligand 2): marker via orthology, IEA based on Ccl2 (Rno)
- CCNG1 (cyclin G1): implicated, IMP PMID:19532136 | marker, IEP PMID:27982046
- CDKN1A (cyclin dependent kinase inhibitor 1A): marker, IEP PMID:17090194
- CTNNB1 (catenin beta 1): marker, IEP PMID:12898599
- DPYD (dihydropyrimidine dehydrogenase): implicated via orthology, IEA based on Dpyd (Rno)
- EGFR (epidermal growth factor receptor): marker, IEP PMID:11206334
- ERBB3 (erb-b2 receptor tyrosine kinase 3): marker, IEP PMID:11206334
- ERBB4 (erb-b2 receptor tyrosine kinase 4): marker, IEP PMID:11206334
- FUS (FUS DNA/RNA binding protein): marker, IEP PMID:21658743; IEP PMID:21677541
- HIF1A (hypoxia inducible factor 1 subunit alpha): marker, IEP PMID:16168127
- HSPB1 (heat shock protein family B (small) member 1): implicated, IDA PMID:21833720
- KDR (kinase insert domain receptor): marker, IEP PMID:15823121
- KIT (KIT proto-oncogene, receptor tyrosine kinase): marker, IEP PMID:15044924
- KNL1 (kinetochore scaffold 1): implicated, IAGP PMID:31089155
- KRAS (KRas proto-oncogene, GTPase): implicated via orthology, IEA based on Kras (Rno)
- MDM2 (MDM2 proto-oncogene): implicated, IAGP PMID:1614537
- MET (MET proto-oncogene, receptor tyrosine kinase): marker, IEP PMID:7693339
- NOS3 (nitric oxide synthase 3): marker, IEP PMID:15917410
- NRAS (NRAS proto-oncogene, GTPase): implicated via orthology, IEA based on Nras (Rno)
- PCNA (proliferating cell nuclear antigen): marker, IEP PMID:10374321
- PDHX (pyruvate dehydrogenase complex component X): implicated, IAGP PMID:31089155
- PTPRB (protein tyrosine phosphatase receptor type B): implicated, IAGP PMID:31089155
- RB1 (RB transcriptional corepressor 1): marker, IEP PMID:15981808
- RHOB (ras homolog family member B): implicated via orthology, IEA based on Rhob (Rno)
- SLC6A14 (solute carrier family 6 member 14): marker via orthology, IEA based on Slc6a14 (Rno)
- SREBF2 (sterol regulatory element binding transcription factor 2): implicated, IAGP PMID:31089155
- TFRC (transferrin receptor): marker, IEP PMID:2174150
- TP53 (tumor protein p53): implicated, IAGP PMID:31089155 | implicated via orthology, IEA based on Tp53 (Rno) | marker, IEP PMID:16889904

Further genes annotated to more specific terms (111):
- AKAP12 (A-kinase anchoring protein 12)
- TES (testin LIM domain protein)
- TYMP (thymidine phosphorylase)
- SERPINF1 (serpin family F member 1)
- MED12 (mediator complex subunit 12)
- MEI1 (meiotic double-stranded break formation protein 1)
- TAF15 (TATA-box binding protein associated factor 15)
- SSX1 (SSX family member 1)
- MSH2 (mutS homolog 2)
- ALPP (alkaline phosphatase, placental)
- ANGPT2 (angiopoietin 2)
- PDGFRB (platelet derived growth factor receptor beta)
- TIMP3 (TIMP metallopeptidase inhibitor 3)
- FOXO1 (forkhead box O1)
- ASPSCR1 (ASPSCR1 tether for SLC2A4, UBX domain containing)
- PIK3CA (phosphatidylinositol-4,5-bisphosphate 3-kinase catalytic subunit alpha)
- NME2 (NME/NM23 nucleoside diphosphate kinase 2)
- FOXO3 (forkhead box O3)
- EFEMP2 (EGF-like fibulin extracellular matrix protein 2)
- MYC (MYC proto-oncogene, bHLH transcription factor)
- LZIC (leucine zipper and CTNNBIP1 domain containing)
- COL1A1 (collagen type I alpha 1 chain)
- IL32 (interleukin 32)
- CHEK2 (checkpoint kinase 2)
- COL2A1 (collagen type II alpha 1 chain)
- FGF2 (fibroblast growth factor 2)
- ALPI (alkaline phosphatase, intestinal)
- PDGFRA (platelet derived growth factor receptor alpha)
- WNT2B (Wnt family member 2B)
- ALPG (alkaline phosphatase, germ cell)
- CDC42 (cell division cycle 42)
- PAX3 (paired box 3)
- PTH (parathyroid hormone)
- MIR624 (microRNA 624)
- DND1 (DND microRNA-mediated repression inhibitor 1)
- SMARCB1 (SWI/SNF related BAF chromatin remodeling complex subunit B1)
- CAD (carbamoyl-phosphate synthetase 2, aspartate transcarbamylase, and dihydroorotase)
- CCR2 (C-C motif chemokine receptor 2)
- CDKN2A (cyclin dependent kinase inhibitor 2A)
- MXI1 (MAX interactor 1, dimerization protein)
- HSD17B10 (hydroxysteroid 17-beta dehydrogenase 10)
- EFTUD2 (elongation factor Tu GTP binding domain containing 2)
- CBL (Cbl proto-oncogene)
- NR4A3 (nuclear receptor subfamily 4 group A member 3)
- EXT1 (exostosin glycosyltransferase 1)
- MMP2 (matrix metallopeptidase 2)
- BAX (BCL2 associated X, apoptosis regulator)
- BRCA2 (BRCA2 DNA repair associated)
- MIR155 (microRNA 155)
- INSR (insulin receptor)
- MSH6 (mutS homolog 6)
- MIR494 (microRNA 494)
- AFP (alpha fetoprotein)
- STAT3 (signal transducer and activator of transcription 3)
- GSTM3 (glutathione S-transferase mu 3)
- NLRP7 (NLR family pyrin domain containing 7)
- PITX2 (paired like homeodomain 2)
- FGFR2 (fibroblast growth factor receptor 2)
- NOB1 (NIN1 (RPN12) binding protein 1 homolog)
- VEGFA (vascular endothelial growth factor A)
- NME1 (NME/NM23 nucleoside diphosphate kinase 1)
- FGF8 (fibroblast growth factor 8)
- TOP6BL (TOP6B like initiator of meiotic double strand breaks)
- H19 (H19 imprinted maternally expressed transcript)
- E2F1 (E2F transcription factor 1)
- SS18 (SS18 subunit of BAF chromatin remodeling complex)
- CITED2 (Cbp/p300 interacting transactivator with ED-rich tail 2)
- CHI3L1 (chitinase 3 like 1)
- IL22 (interleukin 22)
- KHDC3L (KH domain containing 3 like, subcortical maternal complex member)
- KDM3A (lysine demethylase 3A)
- DICER1 (dicer 1, ribonuclease III)
- EWSR1 (EWS RNA binding protein 1)
- MTOR (mechanistic target of rapamycin kinase)
- SALL4 (spalt like transcription factor 4)
- AMHR2 (anti-Mullerian hormone receptor type 2)
- DDR1 (discoidin domain receptor tyrosine kinase 1)
- PPARGC1A (PPARG coactivator 1 alpha)
- CDC5L (cell division cycle 5 like)
- IL6 (interleukin 6)
- BPTF (bromodomain PHD finger transcription factor)
- EZH2 (enhancer of zeste 2 polycomb repressive complex 2 subunit)
- ERCC1 (ERCC excision repair 1, endonuclease non-catalytic subunit)
- CGA (glycoprotein hormones, alpha polypeptide)
- FLT1 (fms related receptor tyrosine kinase 1)
- GRTP1 (growth hormone regulated TBC protein 1)
- PRAME (PRAME nuclear receptor transcriptional regulator)
- GPC3 (glypican 3)
- PGM1 (phosphoglucomutase 1)
- MTHFR (methylenetetrahydrofolate reductase)
- EGR1 (early growth response 1)
- TNFRSF1A (TNF receptor superfamily member 1A)
- MIR222 (microRNA 222)
- PGM3 (phosphoglucomutase 3)
- SLC67A1 (solute carrier family 67 member 1)
- ALPL (alkaline phosphatase, biomineralization associated)
- PDGFB (platelet derived growth factor subunit B)
- TERT (telomerase reverse transcriptase)
- PAX7 (paired box 7)
- KCNN4 (potassium calcium-activated channel subfamily N member 4)
- ANG (angiogenin)
- DDIT3 (DNA damage inducible transcript 3)
- KISS1 (KiSS-1 metastasis suppressor)
- IL3 (interleukin 3)
- CREB1 (cAMP responsive element binding protein 1)
- FGFR3 (fibroblast growth factor receptor 3)
- KIR3DS1 (killer cell immunoglobulin like receptor, three Ig domains and short cytoplasmic tail 1)
- XRN2 (5'-3' exoribonuclease 2)
- IGF2 (insulin like growth factor 2)
- MLH1 (mutL homolog 1)
- CXCR4 (C-X-C motif chemokine receptor 4)
